Organism: Homo sapiens
Source: miEAA, miRTarBase mature

microRNAs (1):
hsa-miR-335-5p

microRNA set: OAS1
